Disease: familial GPIHBP1 deficiency
Species: Mus musculus
Database: Alliance of Genome Resources disease annotations
Description: A familial chylomicronemia syndrome characterized by refactory fasting hyperchylomicronemia, and elevated plasma triglyceride levels that has material basis in homozygous or compound heterozygous mutation in the GPIHBP1 gene on chromosome 8q24.3.
Identifier: DOID:0111420
Synonyms: familial glycosylphosphatidylinositol-anchored high density lipoprotein-binding protein 1 deficiency; GPIHBP1-RELATED CONDITION; hyperlipoproteinemia type 1D; hyperlipoproteinemia type ID
Parent terms: is a familial chylomicronemia syndrome; is a familial lipoprotein lipase deficiency; is a Hyperlipoproteinemias
Evidence codes: IEA electronic annotation

Associated genes (1):
- Gpihbp1 (GPI-anchored HDL-binding protein 1): implicated via orthology, IEA based on GPIHBP1 (Hsa)
